Organism: Mus musculus
Source: miEAA, miRPathDB GO Biological process mature

microRNAs (1):
- mmu-miR-1949

microRNA set: axon regeneration
